Gene list: PMC10055287-media-8.xlsx-Gene Sets-Serrano-Pozo Astro PAN Up
Species: Homo sapiens
Database: Enrichr library Rummagene signatures
Study: PMC10055287
Set type: gene sets mined from supplementary tables of open-access papers
Resource: https://rummagene.com/

Labelled up (64):
- DST (dystonin)
- ARHGDIB (Rho GDP dissociation inhibitor beta)
- GPX1 (glutathione peroxidase 1)
- LGALS3BP (galectin 3 binding protein)
- PARP14 (poly(ADP-ribose) polymerase family member 14)
- CTSS (cathepsin S)
- LGALS3 (galectin 3)
- SH3BP2 (SH3 domain binding protein 2)
- ATF3 (activating transcription factor 3)
- STAT3 (signal transducer and activator of transcription 3)
- PARP9 (poly(ADP-ribose) polymerase family member 9)
- PARP3 (poly(ADP-ribose) polymerase family member 3)
- JUNB (JunB proto-oncogene, AP-1 transcription factor subunit)
- CSF1 (colony stimulating factor 1)
- PLEK (pleckstrin)
- LAPTM5 (lysosomal protein transmembrane 5)
- PLCE1 (phospholipase C epsilon 1)
- RPS4X (ribosomal protein S4 X-linked)
- FAS (Fas cell surface death receptor)
- IFI44 (interferon induced protein 44)
- CEBPD (CCAAT enhancer binding protein delta)
- STAT2 (signal transducer and activator of transcription 2)
- IFIT3 (interferon induced protein with tetratricopeptide repeats 3)
- FCER1G (Fc epsilon receptor Ig)
- GFAP (glial fibrillary acidic protein)
- STK3 (serine/threonine kinase 3)
- A2M (alpha-2-macroglobulin)
- CH25H (cholesterol 25-hydroxylase)
- HAVCR2 (hepatitis A virus cellular receptor 2)
- OSMR (oncostatin M receptor)
- IFIH1 (interferon induced with helicase C domain 1)
- RHOJ (ras homolog family member J)
- PSME1 (proteasome activator subunit 1)
- IRF9 (interferon regulatory factor 9)
- GOLM1 (golgi membrane protein 1)
- HSPB1 (heat shock protein family B (small) member 1)
- CD44 (CD44 molecule (IN blood group))
- FLOT1 (flotillin 1)
- LY86 (lymphocyte antigen 86)
- CYB5R3 (cytochrome b5 reductase 3)
- RIGI (RNA sensor RIG-I)
- ZNFX1 (zinc finger NFX1-type containing 1)
- CPNE8 (copine 8)
- IQGAP1 (IQ motif containing GTPase activating protein 1)
- GPNMB (glycoprotein nmb)
- CEBPB (CCAAT enhancer binding protein beta)
- RHOC (ras homolog family member C)
- C3 (complement C3)
- MOBP (myelin associated oligodendrocyte basic protein)
- CTSH (cathepsin H)
- VIM (vimentin)
- SERPING1 (serpin family G member 1)
- AHNAK (AHNAK nucleoprotein)
- NFIL3 (nuclear factor, interleukin 3 regulated)
- ACTB (actin beta)
- GAP43 (growth associated protein 43)
- STAT1 (signal transducer and activator of transcription 1)
- UCP2 (uncoupling protein 2)
- NFASC (neurofascin)
- B2M (beta-2-microglobulin)
- MCL1 (MCL1 apoptosis regulator, BCL2 family member)
- CDKN1A (cyclin dependent kinase inhibitor 1A)
- LGALS1 (galectin 1)
- TIMP1 (TIMP metallopeptidase inhibitor 1)
